Organism: Homo sapiens
Source: Harmonizome dataset COSMIC Cell Line Gene Mutation Profiles
Set type: cell line
Association: gene-cell line associations by mutation of gene in cell line
Measurement: gene mutation by data aggregation

Genes (278):
AADAC, ABCA4, ABCF3, ACO1, ACTR3B, ADGRL2, ADRA1A, AIRE, AK9, AKAP6, ANAPC1, ANGEL2, ANKRD11, ANKS4B, AP2A2, APLP2, ARAP3, ARHGAP35, ARHGEF1, ASPM, ATL2, ATP1A3, ATP8A2, AZIN1, BCAS1,
BCL3, BCLAF1, BEST3, BRAF, BRD7, CALCR, CCDC110, CCDC180, CDH10, CDK10, CDS1, CELSR2, CENPT, CFAP45, CLASP1, CLCA1, CNOT1, CNOT3, COL7A1, CSMD1, CT47B1, CYC1, CYP4F11, DDI1, DDX51,
DEUP1, DIO1, DIPK1C, DNAH11, DNAH2, DNAJA1, DPAGT1, DTHD1, E4F1, EML6, ENOPH1, EP300, ERAP1, ERCC2, ERCC6, ERICH6B, ESYT3, ETV6, EVPL, EYA3, FASTKD5, FBN1, FLG, FLRT1, FOXS1,
FXR1, GAB2, GALNT12, GLIS2, GPR180, GSG1, GSR, H6PD, HCLS1, HGD, HHIPL2, HIC2, HLA-B, HLX, HPCAL4, HSD17B12, HYDIN, IKBIP, IL12RB1, INHBA, INSRR, ITIH2, ITLN2, ITPRID1, JARID2,
JPH3, KCNH2, KCNJ16, KIF12, KIF1B, KIFC2, KLK14, KMT2D, L3MBTL1, LIN52, LRP3, LSM7, LYST, MAGI1, MAP3K19, MARK4, MBD5, MDH1, MGRN1, MICALL2, MLLT10, MLLT6, MMACHC, MMUT, MRPS30,
MST1, MUC12, MUC19, MUC4, MUC6, MXRA5, MYO9B, MYT1, NAA15, NBPF3, NCAM1, NCAPD2, NFKBID, NHSL2, NOX4, NPY4R, NRAP, NUP210L, NXPE2, OBI1, ODF2L, OGDH, OR2T4, OR4A15, OR5B12,
OR5K4, OR5T2, OSBP2, OTOG, P2RX2, PAH, PAICS, PAM16, PAX4, PCDHB10, PCSK9, PDE4DIP, PDZD7, PIGB, PIK3R5, PKD1L2, PLEKHA3, PLEKHA8, PLEKHG4B, PLTP, PLXND1, PPHLN1, PPP1R11, PPP4R1L, PROX2,
PRSS23, PRUNE2, PSMG2, PTF1A, PTP4A2, PTPN4, PTPRO, RAB11FIP5, RALGAPA1, RASGRP4, RASL10B, RGS6, RHBDL1, RNASEL, RNF43, RP1L1, RTN1, RTN3, RXFP3, SCN8A, SCNN1G, SCTR, SEC16A, SEC16B, SH3TC1,
SHOC2, SIPA1L2, SLC29A2, SLC2A12, SLC30A1, SLC35H1, SLC39A3, SLC45A3, SLC6A7, SLC7A1, SLC9D1, SLCO5A1, SND1, SPATA8, SPEF2, SPTLC3, SRFBP1, SUMF1, SUPT16H, SV2A, SYNE1, SYNM, TAF2, TBC1D12, TBL3,
TCP1, TENM4, TEP1, TFPT, THPO, TMEM214, TMX4, TNFRSF1B, TONSL, TP53, TRIM16, TRIM55, TRIM67, TRIM73, TTLL1, TTLL5, TTLL9, TTN, TXNRD3, UNC80, USP18, USP20, USP42, USP6, UTRN,
VARS1, VASH2, VSX2, WNK1, WWC2, ZC2HC1C, ZFAT, ZFHX3, ZFYVE1, ZIC2, ZIM2, ZKSCAN8, ZNF100, ZNF133, ZNF225, ZNF300, ZNF350, ZNF397, ZNF467, ZNF557, ZNF567, ZNF587, ZNF587B, ZNF646, ZNF789,
ZNF835, ZNF98, ZSCAN2

Set: BXPC-3
Human pancreatic adenocarcinoma cell line, established from a 61 year old human female. (BRENDA Tissue and Enzyme Source Ontology, BTO_0001861)
